Gene set: circadian regulation of gene expression
Species: Homo sapiens
Database: Harmonizome dataset GO Biological Process Annotations 2015
Description: Any process that modulates the frequency, rate or extent of gene expression such that an expression pattern recurs with a regularity of approximately 24 hours. (Gene Ontology, GO_0032922)
Link: http://amigo.geneontology.org/amigo/term/GO:0032922
Set type: biological process

Genes (57):
HNRNPU SIRT1 ADK DRD2 PPP1CA NGFR NR1D1 OGT LGR4 HDAC1 MC3R PPP1CB PML MTA1 PPARA ID2 CARTPT NPAS2 PRKG2 RELB HDAC3 NRIP1 MAGED1 USP2 ATF4
AHR HDAC2 PRMT5 PER1 NCOA2 PER2 PPP1CC CIART CSNK1D CLOCK RAI1 RORC BHLHE40 MYBBP1A PPARGC1A CRY2 BMAL1 NOCT NCOR1 KDM5A PER3 RBM4B RORA TOP1 CAVIN3
NAMPT DRD3 GFPT1 KMT2A CREM CRY1 BHLHE41
